# purine ribonucleoside monophosphate biosynthetic process

Organism: Caenorhabditis elegans
Source: Gene Ontology annotations
Aspect: biological process
Evidence codes: IEA electronic annotation

The chemical reactions and pathways resulting in the formation of purine ribonucleoside monophosphate, a compound consisting of a purine base linked to a ribose sugar esterified with phosphate on the sugar.

Genes annotated directly (1):
- ampd-1 (AMP deaminase): involved in, IEA

Further genes annotated to more specific terms (13):
- adk-1 (Adenosine kinase)
- ppat-1 (Amidophosphoribosyltransferase)
- hprt-1 (Hypoxanthine phosphoribosyltransferase)
- T22D1.3 (CBS domain-containing protein;Inosine-5'-monophosphate dehydrogenase)
- adss-1 (Adenylosuccinate synthetase)
- atic-1 (Bifunctional purine biosynthesis protein ATIC;Phosphoribosylaminoimidazolecarboxamide formyltransferase)
- gmps-1 (putative GMP synthase)
- ndx-4 (Bis(5'-nucleosyl)-tetraphosphatase)
- paic-1 (Phosphoribosylaminoimidazole-succinocarboxamide synthase)
- F38B6.4 (Phosphoribosylglycinamide formyltransferase)
- aprt-1 (Adenine phosphoribosyltransferase)
- adsl-1 (Adenylosuccinate lyase)
- pfas-1 (putative phosphoribosylformylglycinamidine synthase)

Identifier: GO:0009168
Synonyms: purine ribonucleoside monophosphate anabolism; purine ribonucleoside monophosphate biosynthesis; purine ribonucleoside monophosphate formation; purine ribonucleoside monophosphate synthesis
Parent terms: is a purine nucleoside monophosphate biosynthetic process; is a ribonucleoside monophosphate biosynthetic process; is a purine ribonucleoside monophosphate metabolic process
Child terms with annotated genes: AMP biosynthetic process (5); GMP biosynthetic process (3); IMP biosynthetic process (8)
